Organism: Homo sapiens
Source: Enrichr library Rare Diseases AutoRIF ARCHS4 Predictions
Set type: genes associated with a disease
Resource: https://amp.pharm.mssm.edu/geneshot/

Genes (200):
SLC15A3, NRROS, INO80E, EIF3G, RPS6KA1, GRK6, NDOR1, PPAN, TNFRSF14, IMPDH1, TOM1, SCAMP2, OSCAR, HCK, CHMP4B, AC012314.5, CRTC2, RNH1, STXBP2, NELFB, FBRS, MYO9B, JOSD2, ARPC1B, RAB35,
AURKAIP1, FERMT3, PLAUR, FCGRT, AC012314.6, NUCB1, HPS6, EHD1, BAK1, MGAT1, GNAI2, TRMT61A, TAGLN2, MAPKAPK2, VASP, SPHK1, PTBP1, TKT, SDF4, AC012314.3, ARPC4, PIK3R5, ATAD3A, ZNF787, FAM174C,
GSTO1, EEF1D, PPIF, NFKB2, CSNK1G2, SNRPB, ARHGAP4, TWF2, PPP4C, PPP1R18, TGFB1, RPS6KA4, CCDC71, DHX34, DCAF15, PRELID1, SQOR, CYBA, GPX1, ABCD1, HLA-A, TICAM1, NINJ1, AC012314.4, IFI30,
PRMT2IP, OGFR, PML, WDR81, BCAP31, IRAK1, ZNF598, ATP13A1, RBM42, AUP1, ELL, VAC14, LMF2, ARSA, PRKCD, FPGS, KCNN4, ZYX, ARHGEF18, RIN3, SZRD1, GAK, IRF5, IRF7, HDAC10,
CAPZB, RAB5C, KLF16, TMED9, METRNL, GRN, REXO1, ZNF865, PPP6R1, MED15, CNPY3, PARP10, CHPF2, CSK, SPI1, PIM3, CTSZ, XAB2, AMDHD2, MRPL12, MRPL28, SSNA1, MYO1G, LAPTM5, MOGS,
RPL28, NFKBIE, DHX37, SART1, APH1A, RPL29, LILRB2, DUS1L, TPRA1, SBNO2, LGALS9, MAN2B1, OAZ1, EML3, TNFRSF1B, RHOG, S100A11, AKT1S1, DDX54, TSPO, FBXL6, EFHD2, AP5B1, TYK2, PPM1M,
TNIP1, TRABD, DPP7, CDC37, PNPLA6, SELENOO, DTX2, PPP1R14B, MAP3K11, GNA15, PLEKHO1, TRIM25, GAA, GNB2, SLC38A10, TCIRG1, BCL3, AC012314.1, AP5Z1, TMEM259, ANAPC2, PLEKHO2, ARL6IP4, ARAP1, CEBPB,
TRAPPC14, ANXA11, U2AF2, ELF4, IKBKG, RELB, ADRM1, PLEKHM2, CLCN7, SLC43A3, FHOD1, SEPTIN9, AC012314.2, SHKBP1, NCLN, GRAMD1A, NME2, CAPG, PES1, WDR1, UNC93B1, SH3BP1, GRK2, FLII, CLASRP

Set: Mitochondrial neurogastrointestinal encephalopathy syndrome
